# Zuclopenthixol

Organism: Homo sapiens
Source: Enrichr library MAGMA Drugs and Diseases
Set type: genes mapped to variants associated with a trait
Resource: https://github.com/nybell/drugsets/tree/main/DATA/GENESETS

Genes (9):
- ADRA1A (adrenoceptor alpha 1A)
- ADRA2A (adrenoceptor alpha 2A)
- CYP1A2 (cytochrome P450 family 1 subfamily A member 2)
- CYP2D6 (cytochrome P450 family 2 subfamily D member 6 (gene/pseudogene))
- DRD1 (dopamine receptor D1)
- DRD2 (dopamine receptor D2)
- DRD5 (dopamine receptor D5)
- HRH1 (histamine receptor H1)
- HTR2A (5-hydroxytryptamine receptor 2A)
